# tRNA guanylyltransferase activity

Organism: Candidozyma auris
Source: Gene Ontology annotations
Aspect: molecular function
Evidence codes: IEA electronic annotation

Catalysis of the posttranscriptional addition of a guanyl residue to the 5' end of a tRNA molecule; observed for His tRNAs.

Genes annotated directly (1):
- CJI97_000166: enables, IEA

Identifier: GO:0008193
Parent terms: is a RNA guanylyltransferase activity; is a catalytic activity, acting on a tRNA
